galactose 3-O-sulfotransferase activity
Gallus gallus, Gene Ontology annotations

Catalysis of the reaction: N-acetyllactosamine + 3'-phosphoadenosine 5'-phosphosulfate = 3-sulfo-N-acetyllactosamine + adenosine 3',5'-bisphosphate. N-acetyllactosamine residues are found in a number of different carbohydrate types. N-acetyllactosamine can also be written as Gal-beta-(1,4)-GlcNAc.

Identifier: GO:0050694
Synonyms: Gal-3-O-sulfotransferase activity; galactose 3-O-sulphotransferase activity
Parent terms: is a sulfotransferase activity
Child terms with annotated genes: galactosylceramide sulfotransferase activity (3)
Aspect: molecular function
Evidence codes: IBA biological aspect of ancestor; IEA electronic annotation

Genes annotated directly (3):
- GAL3ST4 (galactose-3-O-sulfotransferase 4): enables, IBA; IEA
- GAL3ST2 (galactose-3-O-sulfotransferase 2): enables, IBA; IEA
- GAL3ST1 (galactose-3-O-sulfotransferase 1): enables, IEA
